GO term: ribosomal large subunit export from nucleus
Species: Xenopus laevis
Database: Gene Ontology annotations
Description: The directed movement of a ribosomal large subunit from the nucleus into the cytoplasm.
Identifier: GO:0000055
Synonyms: ribosomal large subunit export from cell nucleus; ribosomal large subunit export out of nucleus; ribosomal large subunit transport from nucleus to cytoplasm; ribosomal large subunit-nucleus export
Parent terms: is a ribosomal subunit export from nucleus
Aspect: biological process
Evidence codes: IEA electronic annotation; IGI genetic interaction

Genes annotated directly (4):
- sdad1.S (SDA1 domain containing 1 S homeolog): acts upstream of or within, IEA
- nup88.S (nucleoporin 88kDa S homeolog): acts upstream of or within, IEA
- ran.L (RAN, member RAS oncogene family L homeolog): acts upstream of or within, IGI with UniProtKB:P62826 PMID:12773398
- nup88.L (nucleoporin 88kDa L homeolog): acts upstream of or within, IEA
